Organism: Mus musculus
Source: miEAA, NPInter mature

microRNAs (23):
mmu-miR-17-3p, mmu-miR-181a-5p, mmu-miR-181b-5p, mmu-miR-181c-5p, mmu-miR-181d-5p, mmu-miR-183-3p, mmu-miR-1928, mmu-miR-1983, mmu-miR-1a-3p, mmu-miR-206-3p, mmu-miR-20b-3p, mmu-miR-217-5p, mmu-miR-221-3p, mmu-miR-222-3p, mmu-miR-338-3p, mmu-miR-543-3p, mmu-miR-6349, mmu-miR-6382, mmu-miR-680, mmu-miR-682, mmu-miR-760-3p, mmu-miR-883a-3p, mmu-miR-883b-3p

microRNA set: Atf2
